Organism: Bos taurus
Source: Gene Ontology annotations
Aspect: cellular component
Evidence codes: IEA electronic annotation

Genes annotated directly (2):
- MIS18A (MIS18 kinetochore protein A): part of, IEA
- OIP5 (Opa interacting protein 5): part of, IEA

GO term: CENP-A recruiting complex
A protein complex that includes Mis16(Yippee family) and/or Mis18 (WD repeat) subunits that is involved in the deposition of centromere specific (CENP-A containing) nucleosomes at the centromere.
Identifier: GO:0098654
Parent terms: is a nuclear protein-containing complex
